microRNA set: St8sia1
Species: Mus musculus
Database: miEAA, miRTarBase mature

microRNAs (14):
- mmu-miR-741-3p
- mmu-miR-3572-3p
- mmu-miR-882
- mmu-miR-3473a
- mmu-miR-466k
- mmu-miR-466m-3p
- mmu-miR-466l-5p
- mmu-miR-466i-5p
- mmu-miR-466o-3p
- mmu-miR-376c-3p
- mmu-miR-466d-5p
- mmu-miR-1943-5p
- mmu-miR-185-5p
- mmu-miR-466n-3p
